Compound: WAY-648842
Species: Homo sapiens
Database: Probes & Drugs

Targets (4):
- GAA (alpha glucosidase): biochemical pActivity 4.55
- GBA1 (glucosylceramidase beta 1): biochemical pActivity 4.94
- KDM4E (lysine demethylase 4E): biochemical pActivity 4.55
- LMNA (lamin A/C): biochemical pActivity 8.3
